Organism: Aspergillus nidulans FGSC A4
Source: Gene Ontology annotations
Aspect: biological process
Evidence codes: IEP expression pattern; IMP mutant phenotype

Genes annotated directly (3):
- ace1 (protein sltA): acts upstream of or within, IMP PMID:18471095; IMP PMID:8625426
- gldB (D-arabinose 1-dehydrogenase (NAD(P)(+)) gldB): acts upstream of or within, IEP PMID:12823816
- atp9: acts upstream of or within, IEP PMID:8821659

Further genes annotated to more specific terms (1):
ANIA_01545

GO term: cellular response to salt stress
Any process that results in a change in state or activity of a cell (in terms of movement, secretion, enzyme production, gene expression, etc.) as a result of a stimulus indicating an increase or decrease in the concentration of salt (particularly but not exclusively sodium and chloride ions) in the environment.
Identifier: GO:0071472
Synonyms: cellular response to ionic osmotic stress; cellular salinity response
Parent terms: is a response to salt stress; is a cellular response to osmotic stress
Child terms with annotated genes: cellular hyperosmotic salinity response (1)
